abdominal obesity-metabolic syndrome 4
Mus musculus, Alliance of Genome Resources disease annotations

An abdominal obesity-metabolic syndrome that is characterized by obesity, hypertension, and early-onset coronary artery disease and that has material basis in heterozygous mutation in the CELA2A gene on chromosome 1p36.

Identifier: DOID:0080945
Synonyms: AOMS4
Parent terms: is a abdominal obesity-metabolic syndrome
Evidence codes: IEA electronic annotation

Associated genes (1):
- Cela2a (chymotrypsin-like elastase family, member 2A): implicated via orthology, IEA based on CELA2A (Hsa)
